Organism: Homo sapiens
Source: GeneSigDB
Tissue: Leukemia
Study organism: Human
Platform: affy_U133A
Source paper: PMID 17597811, SuppTable91

Genes (82):
ABCD1, AC114546.1, ACO1, ADAM12, ADCY9, AGRN, AKR1C3, AL121833.1, APRT, AQP3, ARHGAP1, BEX3, CALM1, CAMKK2, CAPN3, CD47, CD81, CETN1, CHST5, CHSY1, COL4A5, DGKD, DOCK9, DUSP7, DYNC2H1,
DZIP3, ERG28, EZR, FLAD1, GDI2, GPI, GPM6B, GPR135, GPR6, GUCA1B, HMGN5, HOXB2, HOXB3, HOXB5, HOXB6, HOXD4, HPCAL1, HSPB1, ITGA7, ITGAV, JMJD1C, KCNE5, KCNQ1, KIF3A, KRT18,
LAMP5, LHFPL6, MACIR, MAGEF1, MRTFA, NET1, NFYC, NKG7, PDCD4, PDE3A, PLXNC1, POLR3G, PRMT2IP, RAB4A, RNASE3, RP11-404K5.1, SCHIP1, SELENOP, SERPINF1, SLIT3, SMC4, SSX4B, TCEAL9, TFDP2, TFPI,
TPP1, TRPM4, UBE2L3, UNC119, UPB1, YES1, Z82188.1

Signature: Leukemia_Mullighan07_91genes
Supplementary Table 9. 91 differentially expressed probe sets between NPM1-mutated and MLL-rearranged pediatric AML cases
